Transcription factor: MED1 (mediator complex subunit 1)
Organism: Homo sapiens
Source: TFLink, small- and large-scale evidence (part 1 of 4)

Targets (13143):
HIVEP1, PAK5, GPHRB, LRRC8C, RPP14, LCOR, PACC1, PTCH2, GAREM2, GFM2, PIGK, VPS37A, TMF1, SPATA13, TMUB1, F8, TTC4, GAST, CD302, CENPS, AMER1, FUZ, PRPF19, INTS9, INTS12,
XPA, SNRPD1, BHMT2, OR51E2, CPEB2, CRTC1, DUS4L, TMEM254, STAG1, BTN3A2, NEK5, DYRK3, MXRA7, NRG3, NCBP3, ZC3H11A, GIN1, C17orf67, NSL1, TANC2, PARP11, ZIC2, HAT1, SLC35E3, ACY1,
AHNAK, ELOVL4, TYMS, PER3, ZNF550, ELP5, KCNH6, SLC16A1, TTC5, PLEKHG1, NPRL3, PLEKHG2, GIPC2, HOXB5, POU3F3, RRAD, LYRM7, KAZALD1, RAB6A, HAO2, POMT1, MACF1, PLEKHA4, NHERF2, BLMH,
MMP1, UNC5C, SNN, FBXO17, ATP5ME, AOAH, NBPF11, CSK, MRPS2, SUGT1, TOMM20L, TRAPPC13, FANCM, SERPINA3, CRISP2, FA2H, ABCC12, CASKIN1, HELQ, PHF7, TRIM5, FAH, DZIP1L, CFAP299, IL1B,
RPRD1B, DSTN, TEX2, PSMD5, SLC24A3, GDAP2, RPGRIP1L, ANXA3, RAB3GAP1, LRPAP1, MST1R, FAM124A, TMEM116, MB, TRPV2, SELENOH, SEMA7A, TICRR, LRMDA, PCID2, AGMAT, UBE3D, MAGI2, ATRIP, COMMD10,
SORT1, TMEM42, TACC1, MKI67, LSG1, KCNQ5, KCTD20, TRIM52, TNPO1, STX8, TM4SF1, RHBDL2, ADAT1, RINL, COL22A1, MANF, CNPY3, ARPC4-TTLL3, ZNF12, TJAP1, ZNF257, ROGDI, HSPB6, BTN2A1, TMEM208,
RAB40C, CNNM3, HELZ, RAB6C, ZNF180, MRPL21, MTARC1, OR9A4, SLC67A2, RANBP10, ATAD2, ENY2, RBM8A, SMARCD1, BTBD1, C1QC, NF2, FANCB, CSPP1, DSG2, ICAM2, KRT38, HLTF, EPB41L4A, IL13RA1,
CLGN, SARNP, CCN2, DDR2, ZNF408, TM4SF19, RELB, STARD4, DCTN4, HBS1L, TSEN54, PPP1R14B, TIAL1, EP400P1, SMPDL3B, ZBTB21, GGT5, CABLES1, AREG, HTATSF1, INIP, DHRS4, ACVR1B, CDYL2, MKKS,
GEMIN6, CBX4, INPPL1, CFAP263, AP4B1, TPSB2, SLC9A6, RNF208, MAPKAPK2, SANBR, PRR23C, KLHL7, FBXO22, FAM53B, CCN3, RP1, DEFB115, NOA1, ZBTB3, PARD3B, VPS16, TBC1D5, PLXDC2, CFAP161, ZNF441,
TNNC1, KLHL38, ARRB1, ANK2, LYPLA2, ATXN2L, EOGT, KATNA1, LSM1, WSB1, TMEM154, RNF144A, BEX5, PEX11A, UAP1L1, RBM6, SYP, NDUFB10, PELI1, INSR, SEM1, GBX2, TFCP2L1, USE1, APRT,
HAS2, APOBEC4, BCL2L13, ORC6, TTC27, HYCC2, LRP12, GPX8, HSPH1, IGLV3-19, RPL22L1, PALB2, KLHL10, PDP2, NUP214, PIP5K1B, EPC1, STK32A, SEC14L1, MOB3C, ACADM, RCSD1, CLDN16, CARM1, COLGALT2,
LRP5, CERS2, SP2, RAB3GAP2, ZNF789, HPS1, PLIN4, SOHLH1, FAM131A, ADRM1, SMUG1, TZMP1, XRRA1, TDRD5, CTPS2, TRIM8, GOLGA7, FMR1, ESF1, ITGB7, DLGAP4, IST1, P3H1, SFT2D3, CHST10,
ANO4, XRCC6, NENF, RAB33A, CDIPT, ELP1, HMSD, TRAPPC3, PCYOX1, GSC, ZNF426, UQCRC2, R3HDM2, GLB1, ANKRD33B, PWWP3A, RIMKLA, DDI2, TRAJ33, ARHGEF7, NHS, AFF1, CAMK2A, B3GNT5, PPP6R3,
PPP5C, ZBTB34, RPL3L, LBX2, CDAN1, ATOSA, TSPEAR, IGLV2-8, ZDHHC6, CPED1, RGCC, HNRNPK, PREX2, PIGG, HSD11B1L, TNFAIP3, RRP1B, CA14, ZDBF2, FDX2, GATM, PLAC9, SRPRA, BCL9, CYB561,
ELK4, ZNF74, MTRR, SIX2, ITFG2, SRSF11, SNX33, IKBKG, AKNA, MTCL1, FAM91A1, PTPN9, RNASEK, CA6, LRRK1, CCDC185, PNPLA6, GALNT11, EAF1, SSTR2, FRY, IMMT, SRR, KDF1, LDLRAP1,
KLHL6, DNLZ, TDRD6, CFAP95, RECQL5, PDCD2, AMOTL1, HTR5A, CYP2C8, DPEP2, RSRC2, ZMAT5, NOX5, TPRN, USP21, MIIP, PDE4B, AXIN2, KIF11, KLHL5, ZNF652, DFFA, SKIL, POLK, XKR6,
PCSK7, ZNF286A, ACER3, ZPLD1, GLIPR1L1, SKA2, LMNA, AKAP10, TUBB2B, CCL26, SHCBP1L, FCRLA, KCTD3, IRX2-DT, FAM241A, RPTOR, ZEB1, RBFOX2, KCNMB3, MRPS26, UNC119B, CTHRC1, HOXC4, THBS1, RANBP3,
RIOX2, TMEM101, PHF5A, DOK1, CENPE, P2RY2, IDH1, RPS6KL1, AP1AR, ANKRD22, LEPR, PLD3, POC5, PPP1CB, CD27, CNOT8, SUPT6H, CUL9, LYPD6, PPID, SERGEF, YY1AP1, RPL17, PRSS8, PDAP1,
RASSF6, ZNF446, MBD4, REXO5, MIDEAS, COL23A1, ARL5C, GAB1, FST, PPIL4, TWF2, RER1, PRUNE1, PTER, DPH7, PCSK9, EFCAB5, ERO1A, MVB12A, ENKUR, HIP1, PGPEP1, SP8, RANGAP1, MYO1C,
ANKS1A, SMIM30, SLC39A6, DIP2B, PRR19, STMND1, SLC25A40, PLEKHF1, NAXE, B9D1, CCND3, NDUFA2, SHQ1, FAM50A, BIK, PXN, GRAMD2B, TMEM129, AMIGO3, KLHL27, ITPR2, PIK3R5, RDH5, CARMIL2, ACP3,
LDOC1, GLMP, FSTL4, ATP6V1E2, EML4, KIF1B, LRRIQ1, EEF1E1, TBX3, PCDHGC3, RPF1, TRUB1, COQ7, ZNF670, FOXF1, ANAPC7, PTPRB, ZFX, TMEM259, NIM1K, NPHP4, ZNF781, GOLPH3, CDH5, USP32,
KPTN, EDNRA, RSAD2, CTSV, TBX15, PRKCSH, SALL1, MCM5, ITK, TOP2A, ZNF597, LRP10, OTUD3, NLGN2, CRYZ, VRK1, OXSR1, TYW1B, ZC3H8, JADE2, CPSF3, RORA, CCKBR, EVX2, GJC3,
INSRR, TIMM17A, TWIST1, NFAM1, APOBR, KDM7A, ABHD12, RUFY1, ZC2HC1C, PKNOX1, GNPDA1, KRT36, TCF20, C14orf132, KCTD7, CC2D2A, SERPINE1, ZNF773, TECPR1, ABHD18, NAIF1, PSCA, SCAF8, CSNK1G2, DDX10,
GFRA3, RAB5B, MAP3K5, TANGO6, GASK1A, RPS13, PRIM1, CEP350, ZNF585B, CLMN, ALKBH2, RMC1, DBR1, ARHGAP44, PRKAG2, H4C1, SLC27A6, DNAJC21, LATS1, ADGRB1, SLITRK4, COL1A2, GRK5, VPS72, CEP57L1,
IRS4, SEC22C, MRGPRX2, KDM4B, ZCCHC8, HOATZ, PELP1, ITSN1, PPP2R5A, HMG20B, C1S, METTL16, SNORC, SOX18, SLC25A24, KRTDAP, MTMR9, DRC8, POLG2, REPIN1, PAK2, PABPC1L, UBAP1L, BFSP1, STOML2,
COPS7B, SLC25A28, CNIH2, SLC17A6, SIRT7, HNRNPLL, CSF3, GSKIP, ZNF517, NLRP3, ZNRF1, GALK2, ZNF419, DOCK5, ASB5, PIGL, CCNG1, NPFFR1, TRAF7, TRGV1, COPB2, WDR74, DENND1A, C12orf42, POLE4,
ZNF212, AGAP1, TSG101, SHROOM4, PSMC6, ADORA2B, PER1, WIPI2, CNN3, BBIP1, FLRT2, CCDC78, GATA4, SPTB, TMEM268, ATXN7L3B, TARDBP, H2AJ, GOLGA5, AKAP9, NUDT18, PAPOLG, CCM2, YKT6, FCGRT,
AP3B1, CDCA7, PRDX6, HMBS, PEAK1, THAP1, CRYBA2, AP1S3, RBM7, STK38L, FRMD8, DENND4C, TENT5C, GHRHR, SYNDIG1, RNASEH2B, POM121L2, CD200R1L, DHX30, TPM4, TOR1A, RRP15, SCO2, RRM2B, PCDH19,
VCF2, TBC1D23, TSSK3, ZSCAN23, LY6K, SLC25A15, SLC5A11, SMCO1, ATG9A, NABP1, PTRH2, ETV1, RNF151, ADGRF3, SLC16A6, TMEM60, NUDT4, PI16, UROS, TMEM243, PLXND1, MORN2, RPS6KB1, MYH10, WDR86,
CPA4, RRP12, SNX10, ADGRV1, COX16, SNRPD3, SMPD3, TATDN3, ZNF460, TTC6, C4orf33, MTCL2, EMX1, GARNL3, ENTPD7, IL31RA, RAB2B, XKRX, MIS18A, TRPT1, EDF1, KRAS, GPR3, YIPF5, ZNF569,
DENND4B, GET4, ZNF511, SIRT3, FSD1, ACAD9, ZNF264, CCDC50, CBX3, NUDC, STMN1, PCNA, COX19, FKBP2, SLC25A11, PRIMPOL, ING1, GTF2E2, KLHDC7A, FHIP2B, BIN3, EPM2A, PGBD3, SEC61G, AVEN,
LRRC8B, SFTPC, SCNN1A, SEC23A, SUMF1, EXOSC8, HSD11B1, YWHAZ, FKBP9, NID2, PITPNC1, MED13L, GALNT13, TRMT10A, TTK, RNF6, WDCP, SGCE, DEF6, SUGP2, RHEB, PPP1R16B, MTNR1A, TAGAP, DZIP1,
BRPF1, SYT3, FABP5, MRPL4, ATP5F1B, MRPS27, PIK3R1, SPDYC, CNTRL, HCN2, SRRM4, ZBTB42, ITSN2, HOMER3, LRRC14B, UNC119, CLXN, TEX11, KIF22, TFAM, CYB5R3, AGO2, ULK3, CEP43, WASHC3,
ANLN, PRKAG1, IFI6, AGFG2, TNFRSF18, CPVL, FAM229B, LYPD1, CDK14, IGKJ3, GOLIM4, ACMSD, SORBS1, BCAS2, ICAM5, PRSS27, KIF26A, AZIN2, POLR1D, CNTD1, CNTFR, DCAF17, UHRF2, ICAM3, ACOXL,
MKRN1, REV3L, SCYL1, FLT4, SLC16A5, PTPN4, PLEKHH1, ADM2, NUFIP2, FAM228B, TIA1, ZNF746, MTIF3, SPC24, PANK1, SACK1B, ITGA8, MAGI1, TOMM6, RSPH1, ADAM15, DPF2, RUNDC3B, LRAT, EDA2R,
TUT4, RFTN1, CAVIN1, SLC30A9, ITPRIPL2, SLC20A2, KIF4B, WDR62, GNAI2, SLC10A1, IGLV2-23, ATR, PRELID2, ANKRD63, ANKRD13C, CYP39A1, NPB, EFNB2, FAM221A, FAM170B, FRRS1, LIG1, FBXO5, C1orf185, SPDL1,
RBCK1, EFCAB8, PNMA8A, TFDP1, PSME1, PFKFB3, ZMYM6, ANKDD1B, DELE1, ARNT2, CDC20B, PANK2, ALDH1L2, USP6NL, SCN3A, AP1M1, BNC2, HAUS4, ADGRL1, FAM8A1, RUFY2, SMARCA5, CBLC, BTG2, STX17,
STEAP4, RGS7BP, MVP, INAVA, GIMAP8, CXCL12, FBXO15, SDF4, DYNLL1, GADD45A, TEX55, ACCS, CCNG2, S100A12, WDR5B, HSPBAP1, MEST, RAB39B, HSD17B1, CEP44, SLC25A18, PPCDC, FAM3A, IL12RB2, TRAM1L1,
FBXL5, TYW2, PCF11, PRP4K, TUBB3, SPTLC2, OGDH, BEX2, TIPE1, RASSF9, PTPN18, PTPRU, NPW, DOP1B, KANSL1L, LRP1, HSPA6, CDC73, KATNB1, ANAPC4, TRIM24, TMEM263, MRPL51, FBXL7, ACBD6,
PIK3R4, IPMK, HYOU1, NREP, DENND2D, ETV7, ORC4, ZYG11A, BICRA, LETM1, EFL1, GLRA3, POLR3H, ODAD1, FNDC8, UFD1, SPAG16, AMN1, FDXR, MARCHF9, STOX1, MRTO4, KANK1, UBE2B, NOX1,
SOCS4, HPCA, BIRC3, TRAP1, PARD6B, AP3M1, EIF3M, PFDN4, PDHB, DCP1A, GLUD2, CAAP1, MAFB, APLF, ZCCHC2, USP48, MED14, CCAR1, EIF1B, NKX1-2, CD44, SCML2, MBD3, IGLJ1, EI24,
SEC11A, ELOVL5, UFSP2, HROB, BMP1, VAT1L, PCDHGB3, MYLK3, RPL6, SLC22A11, TRAJ54, GARS1, PCSK5, RPUSD2, RAB17, RPP30, KRT15, GPR155, TAF8, EXO5, KBTBD7, TTI1, IFT70B, ANKRD13D, AGTR1,
PROSER2, TMEM141, REEP2, AHCTF1, SMC2, TMEM45A, ATP6V0B, HOXC5, KRTCAP2, RANBP3L, PARP2, AKIRIN1, STXBP5, MAN1C1, EDN2, COL5A3, SRPK2, INPP5B, NPHP1, CAPRIN1, PASK, PTMS, TGFBR2, CCDC177, MOB4,
METTL2A, OR6Q1, CENPF, RNF14, GPR176, METAP2, NFX1, KRTAP7-1, SPON1, LDAF1, PHF19, CPNE1, EXOSC4, AHR, CTSF, SF3B4, PLEKHA7, C1orf52, PALM2AKAP2, ORAI1, RWDD4, TTC38, PFN3, LIX1L, DNAJB12,
KLK15, ZNF302, CMYA5, AFAP1, NIF3L1, B3GLCT, PPM1B, TCHP, C5AR2, GSTA4, ZNF253, TMPRSS3, SMYD1, FBXO43, TSPOAP1, CANT1, SETDB2, XPNPEP1, MFSD2A, LTN1, TRABD, RPS2, NSMCE4A, ATXN7L3, MC1R,
MMP9, IL17C, VAX2, RTEL1, SYDE2, PEAR1, LYSMD1, NNT, KPNA3, EIF2B5, NSUN7, C12orf60, PFDN5, ZNF790, POLE, CKAP5, RPS3, NAA38, PLK4, TSPAN4, RNF185, ZYX, SAMD4A, SQLE, BOD1L1,
JOSD1, SALL4, AUH, PPP1R14C, VCAN, BACE2, AHRR, TBC1D17, LCA5, DMAP1, MOCS2, KLB, ACAD10, CARD14, NPFF, SEC61B, LOC102723971, FGF9, INPP4A, SLC22A15, PLEK2, ITGB3, WBP11, COQ5, SERINC5,
PDCD6IP, OASL, SWAP70, ZFP91, KRT19, NFATC1, NHP2, TBC1D22B, UACA, SPATA4, FN3K, TTLL12, SLC31A2, DDIT4, TEPSIN, HEY2, THADA, DLL4, KLHL29, ZNF385A, CADPS, SCAF11, SDHD, ZC3H7A, CSNK1G1,
FAM204A, MAP4K3, ARB2A, SF3B1, VCPKMT, ARF3, SLC38A6, TSN, FNDC3A, PCCA, FBXL8, PIAS3, ZNF184, FRA10AC1, FBXO4, SLC22A5, FGF1, ENAH, TRAJ32, PLCG2, ARID5B, ITPRID2, PUM2, CD79B, ARHGAP18,
RAB11FIP2, MAPK9, RPL37A, SLC49A4, MAST3, NLRP14, TTYH2, STX18, CXCL2, RAP2C, PAXX, ARL1, FFAR4, RIN1, RAP2A, KCNH7, TMEM185A, VTI1A, C20orf96, H2BC26, TREM1, CDCA2, ZNF862, YTHDC2, MMP3,
TBC1D8, BCAR3, SQSTM1, EIF3J, CACHD1, TYW3, RREB1, NCAPG2, CCDC88B, FAM76B, TFAP4, ATG16L2, INO80B-WBP1, DCTN5, CREBZF, SGCG, TBC1D2B, ARHGEF11, NUB1, F5, AGTPBP1, NUP210, FAR1, ROR2, SETD6,
KCTD19, ATP13A1, CCDC38, POLR2H, ADAM17, DDX51, HMGXB4, BAK1, MORF4L1, ACTR1B, PMF1, TMEM147, CENPBD1P, STK36, ABCC3, YBX1, PNKD, ARRDC4, NUP43, LAMC1, SAFB, GPN1, PLCXD3, NAGS, RNF123,
C1orf50, USP42, GDF15, MTMR14, SH3RF3, CHMP3, FERMT3, NCAM2, AGBL4, SOCS5, ARL10, ABITRAM, GPR88, RBM4, LAP3, CBX1, DZANK1, RNPC3, ARID2, CAMK2N2, KLHL8, NDUFA10, DNASE2, CCDC13, USF2,
MCIDAS, SNAP25, DAB2, MAP3K11, HTR1E, CPNE2, TCEANC, SHISA2, HK1, MORN1, SLC6A4, MTFR2, NRCAM, SLC35A2, TOMM40L, ATXN1L, ETV3, SETD1B, CCDC18, CAMLG, RHBDD1, NKX6-1, INHBE, HMGCLL1, DDX39A,
RNF182, PRPF6, PRG4, ZNF791, TRPC3, KIAA0513, MED20, HMCES, CORIN, FAM20B, TTLL6, ACTG2, UBE2V1, TRAF3IP3, PIBF1, KLHDC10, SLC6A6, TTLL2, LEF1, MCF2L2, LGALS4, PCDHGB1, TMCO2, RHBDD3, RALY,
AFF3, AGPAT4, MFAP1, GLRX, COMMD2, NOD1, ANGPTL6, UTRN, TNRC18, NDUFAF2, MED10, SMARCAD1, GDF1, CSRNP1, KDELR3, NDUFAB1, SLC18B1, GPRIN1, FUS, PDE3B, PDCL, CCDC174, ANKRD37, PHOSPHO1, ZNF165,
PPP1R2, CCDC171, TSEN2, RELL1, MYO1F, TRIB1, RMDN1, SPAG8, TMEM235, STX6, ATE1, PTGFRN, TNFRSF17, TMEM232, PSPH, EIF3G, ERGIC1, USP39, QPCT, SLCO4C1, TMEM54, THAP8, PCED1A, RRM1, CD2BP2,
SLC22A31, TNPO2, AKR1B15, SLC17A3, FBL, EXO1, ADAMTS9, MANEAL, USP37, ZNF394, SGPP1, MAPKAP1, AARD, DDX59, JTB, VPS41, PRADC1, HDDC3, PTX3, RSBN1, STXBP4, FXYD2, PTPN22, ZBTB1, CALCOCO1,
ZNF487, RAB23, PAQR3, GRK3, KRTCAP3, GLMN, POLD3, COQ4, UGGT1, BBS7, GART, RAB33B, NUP85, CLPB, ITGB1BP1, EFHB, RBM22, TBC1D9B, SLC30A10, CDKN3, CD200R1, CDK2AP2, PTGS1, BTN1A1, IPO11,
VPS13D, SIMC1, DPYSL5, WFDC2, SMIM13, RBM5, IKZF4, GLA, MYO5C, B4GALT4, GET3, NTRK2, CGAS, H2AC14, PRSS53, DIAPH2, YPEL2, MORC2, GRIK3, ZNF678, GAS2L1, ITIH4, E2F6, ZNF691, PPCS,
ARF5, SLC4A10, COPE, SIGLEC15, CSTF2T, TXN2, SSR2, DDB2, TMPRSS5, CNKSR3, MED1, TRAK1, ZNF263, REL, ZNF713, TCF25, PPARA, RASAL2, PTBP3, SAC3D1, USP18, SLC27A5, SBF2, ANKRD27, TNFRSF11B,
ZFP69, SLC6A8, PROS1, RP2, ZNHIT6, FNBP4, FIMP1, CIAO3, ENC1, ANKRD40, FBXO30, PTCD2, TTC29, PTPRK, TCFL5, LRFN5, RBP3, CYSRT1, CEP63, E2F5, MIEF1, DHX29, CYP2J2, ANO10, WRNIP1,
ATG4B, PLS1, SLC66A3, FKBP4, SPAAR, RNMT, RPP25L, WDR17, GAPVD1, CDT1, CDC42BPG, TNNI3K, PHLPP1, PRKRIP1, ENTPD2, C8orf33, COL4A3, RPAP2, UBE2F, ABCA6, NDUFAF1, EEF1AKMT4-ECE2, ANKRD12, WDFY4, SFRP2,
ZNF267, FANK1, GSR, WT1, UBL5, TNFAIP8, KHDRBS1, LRRC8E, ZBTB16, GPR174, CDK5RAP1, RANBP6, ZFP14, POLR3K, TGS1, CHURC1-FNTB, MAN1B1, ZNF586, PDCD2L, CHPF2, BRSK2, LYN, STYXL1, PRRX1, ANKRD35,
FOXN3, SSPN, MMD, MEIS3, STRIP2, PRRT2, RABEP2, ARHGEF1, ENOX1, ACP7, SNAI3, CGRRF1, ZNF548, IPO4, PFN1, GOT2, IFT88, ADARB2, XKR5, RAB30, RUVBL1, FRMD5, KRABD3, LYZL2, MKX,
AMDHD2, RNF167, HSF4, PIDD1, NCBP1, FBXW9, ACP6, TUSC1, SERINC4, CYP26A1, RIBC2, BLOC1S2, PIK3R3, ATP8B2, IDH3A, DYRK2, ANG, FREM3, BCL11B, JKAMP, STRAP, COMMD4, SNRNP200, TEAD1, SASH3,
SP110, HSPA14, ARC, USP54, SLIRP, HOXC10, SMIM10, GPR75, NR2F6, MISP, MED16, COX4I2, MR1, SMARCC2, SKI, RALA, SDK1, PFKFB1, MOGS, MYO3B, SEC11C, MAN2B2, INPP5F, KIAA0825, DOCK7,
WDR19, SAP18, BCL2L10, GRHPR, ZNF563, DDN, NAGLU, MGME1, CHDH, PRR11, MTTP, HSPB2, PREPL, HERC4, LPGAT1, POT1, COL5A2, PLXNC1, SRSF5, ANKRD53, EYA2, ATP12A, DGCR2, SLC35E2B, COG6,
ANAPC5, PIGQ, MYLK, MITF, VDAC2, ZNF605, MXI1, RNF213, TRAJ44, DKC1, CLINT1, GADD45G, IGLV4-60, WDR91, PGK1, POLR2G, ACOX2, RHOV, GNB5, KTI12, PDE4D, MAST4, ZNF799, NBPF12, PBDC1,
GTSE1, GLCCI1, CYB5R4, FADS1, CEP76, NINJ1, MLEC, SNRPA1, C11orf65, ZNF761, ENPP6, RFC2, CTCFL, MRPL44, SPTA1, PRPF38A, FEM1B, ERVK3-1, NCBP2AS2, SELPLG, GSK3A, COX14, ASB16, SLC25A27, TENM4,
ERBB2, DYNLT1, PLEKHA2, MRPL55, MTSS1, SPATA18, RXFP1, TSEN15, CCR2, TK1, ZNF646, IFIT3, FLCN, CELSR2, ZFPM1, RAB12, NAAA, GRIA4, EFCAB7, THAP9, DCUN1D5, AMDHD1, EIF2AK1, EFCAB14, CDK3,
TESMIN, MROH1, GTF3C3, STYX, CDC34, TENT2, CYTH2, DAPK1, SENP6, SLC44A3, GALE, ADAT2, SCMH1, PHF20L1, SLC35H1, CD164, SCN1B, ING2, FBXO33, MFNG, DUSP4, C19orf48P, FAM181B, TBP, DGKG,
MDH1, PIK3C2A, COA1, OST4, SPRYD3, THRB, ZNF382, RNF40, UQCRB, BMS1, DYNLL2, LACTB, TRAV3, RYR2, TERF2IP, PPP3CB, BBS5, NARF, KPNA6, C5orf67, APOBEC1, MLH1, PHLDA3, NOL6, TCP11L1,
PIGBOS1, SEC61A2, C3orf70, TMEM187, S100PBP, SBDS, NT5C3A, CCT3, UTP18, RALGAPA1, GHR, TTC22, JAKMIP1, TMA16, POLD4, NBDY, RGS17, ZNF22, PREB, AKAP13, KRABD5, SHLD2, MLYCD, CDH1, SLC27A4,
DCT, IL17RA, NIPAL1, ALG10, SLC15A3, UBE2L6, U2AF1L4, ZFYVE19, CYBC1, IFT22, MINDY3, COPZ1, IL17RB, TPP2, PAQR4, HCLS1, STK38, PEX1, SARAF, AIP, LYPD3, CENPB, COG1, INPP4B, RAB3B,
ZNF207, BABAM2, OAS2, C1QTNF1, CEACAM7, VPS37D, FOXB1, TMEM74, DLGAP1, INAFM1, ELAVL1, MET, GPATCH1, ZNF562, CNP, CSNK1D, CARS2, FOSL2, CSTF1, PLCXD2, PAIP2B, IQGAP3, ARL6IP5, SLC25A32, MINDY1,
PFDN1, PIMREG, PANX2, TMEM9B, DISP3, SS18L2, TMEM271, SSH1, EXD1, DCTN3, HSPE1-MOB4, TASOR2, ADGB, CLTCL1, MOSPD1, UCP2, ST6GALNAC5, RTTN, SPRING, TSPYL4, PLK3, LMAN2, MRPL34, ANTXRL, TNFRSF12A,
UFSP1, SPACDR, TRAJ37, SPRED2, RPL23, ZNF443, LTBP3, PHYH, LOXL2, GSTM1, ADAMTSL5, ZNF10, EIF4H, GPR153, SHC1, KCMF1, CAMSAP2, LY9, THRSP, CCDC122, ACAA1, TAC3, LYPLA1, SAP130, PHB1,
FZD9, BHLHE22, ZNF783, JRKL, KLHL18, WARS2, TLR4, UBIAD1, NACAD, ZNF593, TMEM132B, CLEC7A, KCNJ11, GPR68, FGFR1OP2, LRCH4, ANXA2R, CFAP251, KRABD2, ARMC2, JPT2, OTUD6B, RPL36AL, MYORG, ELOB,
PLEKHA1, ARHGAP29, PEX11B, NACC2, ALX1, NCOR2, C1orf56, TMEM201, RBBP9, CDR2, PEX16, PNN, ACVR2A, SPX, POU4F2, LRWD1, HES1, SELENOF, PLA2G4A, DENND1B, PITPNB, ACBD5, DDX19A, ALDH9A1, TLDC2,
CGB3, MCM7, SGSM2, EPHA2, ZNF552, TCF7L2, CCDC167, PPP1CA, GNB1L, WNT10B, ATF7-NPFF, CDC16, ANGPTL4, ZNF407, ZNF93, DUSP23, NME7, TRIM16, PRKD2, TSNAX-DISC1, XAF1, TMEM39A, TRAV8-2, TMEM108, PGRMC2,
NKTR, ACKR2, LRRCC1, CCT2, DNAJC5G, CPB1, THEMIS2, TMEM233, TAF12, HS6ST3, PRND, INPP1, HMGN3, SNAPC4, VPS37C, MCM6, GOT1L1, PPM1J, STRADA, ZNF44, CRACD, ACTR1A, LAMA5, MIX23, RDX,
SLIT3, SAP30BP, ARHGAP10, ADAM10, LRRC71, OSBPL1A, ZNF248, LRRC20, SLC71A2, BRF2, BRIP1, P4HA3, UBE2O, STXBP3, CTCF, CHST1, ZNF417, NBR1, NMD3, RFXANK, PNMA2, EPHX4, KCNJ4, B3GAT3, NEIL2,
MYO1E, ZNF202, RCOR3, ZNF385C, CEND1, CASTOR1, MITD1, NWD1, MGST1, RCC2, GID4, LAGE3, PRKCA, CTSW, SNAPC5, ORMDL1, MOCS1, RRAGA, NDUFA13, PTGER4, TRIL, SPATC1, PYCR2, PCDHB9, FBXL12,
COXFA4L3, TMEM215, GALNT1, FNIP1, PDSS1, EIF3I, PARP16, ACP2, WDR49, LOC112694756, CDKL5, GAREM1, ASB8, SFXN2, DRC5, EHD3, HINT2, TSR3, PDZRN4, DENND4A, PRDM4, HTRA4, LMO7DN, PAF1, IFT25,
TERF2, RNF112, RAB1B, NCOA3, SCARA3, TLCD4-RWDD3, SFSWAP, CPNE5, PTPN12, EMID1, CCDC71, HEPN1, PIR, ZNF749, TMEM132A, SCNN1G, PLCD3, KCNH4, ACD, SOCS3, SYNDIG1L, FMNL1, STIP1, PPP4R1, ACTL8,
CFAP70, TBX5, OR7A5, UFL1, IL20, DMRTA1, UBFD1, TGIF2, EIF4G2, ETS2, PALS1, HIPK3, VAV3, EDIL3, IRF1, HOXA6, NDUFB9, KLHL42, PLOD2, PTPRE, L1TD1, CENPN, MLPH, MILR1, PRKCZ,
THTPA, ELFN2, HAP1, SDF2L1, NHLRC1, PEAK3, IDH3G, CYGB, CERS4, DUSP3, TSFM, DICER1, RYR1, NCAPH, TMCC3, CA5B, ZNF343, SLC5A5, FOXA2, RASSF4, IZUMO1, COL25A1, FBXO36, L1CAM, DEF8,
RARS1, BEND5, PLPBP, FOXA3, CBFA2T2, CADM1, FAM114A1, RPS15, LHFPL5, PTGR3, FAU, ANKRD62, DCLRE1B, NCAM1, PYROXD1, ALDH1A2, CS, MSI2, LRRC31, GNAT2, TROAP, OXA1L, SVIL, TEX10, SIVA1,
MUTYH, GTF2B, QPRT, POGK, ZNF71, VPS26C, GCSAM, EIF5A, FAM89B, OTX1, VPS39, SCYGR1, FOXC2, TMEM170B, UMPS, GPR137, ARHGAP22, PSRC1, VAMP4, EFS, VEPH1, ANKUB1, TMEM88, CFAP157, TXNRD1,
FAM3C, TUBA4B, ZNF689, CBX2, TTPA, CAPN10, DST, RIMOC1, SLCO5A1, STYK1, CMKLR2, C5orf47, DKK2, SLC26A11, HIBCH, FOLR3, SOWAHB, NOL9, AIG1, CD3G, ABTB1, RAB1A, OSCP1, GLT8D1, CST7,
AAAS, DUSP16, MYEOV, DNMT1, CAGE1, GMNN, EIF2AK4, CIRBP, HSD17B6, NTF4, LIFR, ARMCX5, NEK6, DMRT2, TNS4, PRMT2IP, GSG1, SLC13A3, INTS1, THAP11, KNL1, NUP42, S1PR3, IMP3, SRGAP3,
HHIPL2, PRMT9, SMIM33, MAZ, WAS, CPN2, CCDC28A-AS1, SSC5D, FUT9, BRMS1, H2AZ1, ARRDC1, RABL2B, CCDC117, IGLV3-1, KLLN, PARD3, PPM1E, AKAP5, DCAF11, USPL1, PEX14, ZNF575, IGLV9-49, HMGXB3,
YBX2, SZT2, SLC22A8, RPS29, TRAF3, ABCD1, LRIG2, SLC10A7, HS3ST2, NHLRC3, LCLAT1, CLDN3, ACTL6B, MTM1, WNK3, GIT1, UBA3, ZNF641, TAMALIN, OPHN1, IARS1, PABIR1, CDHR3, GRTP1, TRAJ11,
TDRD12, HCFC1R1, DCAF6, ELMOD1, ALOXE3, CHIT1, RNF146, FOXI3, ESCO1, ZBTB25, FRYL, RNF222, CPSF1, SNRPE, HOXD10, DENND3, TNFRSF6B, TAFAZZIN, ADAMTS18, HIGD2B, TPM3, ERCC8, IGFBPL1, TLL2, MIMS1,
VTN, TLR9, HACL2, MBD5, GAR1, MID2, EDEM2, AKNAD1, ATP6V1A, UPK3BL1, YIPF4, LPIN1, THSD7A, HAUS5, MYO1D, ARL15, ZSWIM5, KRT75, MTMR7, MATN2, CD72, NELFA, ZNF721, PTPRS, CAT,
EEF2, CDK8, UBQLN1, LOC645967, OR1L4, RNF2, PRPS1, DNAJC5B, KIF1C, BUB1B, DOHH, NFKBIE, PLXNA2, DDX47, CFAP77, WFIKKN2, STC1, UCHL5, POLM, PURG, SH3D19, USP15, IRX2, NALF1, MIEF2,
ZNF146, ZNF175, MPP7, TRAV6, NFE2L1, HDAC6, NOB1, UBAC2, ANXA7, SLC39A9, LGR5, AUP1, PDZD11, ADAM28, AGTRAP, ANKRD26, SDC2, C11orf42, SSBP4, PSME4, DDX11, MON1B, DLX3, EFNB3, ARPIN-AP3S2,
SENP2, ALDH7A1, ACBD4, FAABTP, P2RX1, PLSCR3, SLC33A2, EME1, SORD, TMEM273, PSPC1, RAPGEF3, RBM18, ANKHD1, CKAP2, GRB10, TCTN1, TIFA, TARS1, SLC35F2, SSX3, ZDHHC3, SMIM7, FAM151A, FPR3,
MTFMT, KIF4A, L3MBTL2, PXDC1, ENTPD8, OLA1, WDPCP, RNF20, ZNF365, LDLRAD3, IFNGR1, OR5AU1, SLC38A2, STRN, NME2, IDNK, NPRL2, MOSPD2, ATRN, ZBTB10, TTC34, ANAPC13, ADGRA3, CARF, WASHC2C,
ZNF830, C12orf76, ADAMTS10, MPP4, CDC45, CSRP2, RNF149, TAFA5, DSC2, BUD13, PARPBP, STAMBP, ENO3, KIRREL2, MLF1, ARHGEF6, ARPP21, ZNF33B, ENHO, KPNA1, TAF13, RAVER2, CARD11, PDCD7, ST3GAL2,
MPG, ACTN4, NR3C1, ARL14EP, LMBRD2, SLFN5, GRIN3B, COP1, ABI1, GSG1L, CDH15, GDI2, RASSF10, ATP8B1, SERHL2, USP38, NOP2, ZNF579, ZNF215, IFT27, PCDHGB7, KCNT1, LARP4B, SYT6, WDTC1,
NKG7, ARHGAP30, FAAP24, ITCH, PISD, ANKMY1, PCDH10, SGK2, ANKS1B, SCLY, EVA1A, MRPL12, FAHD2A, CIC, TEX56P, TTLL13, OVOL1, SSH2, PRPF38B, CHST9, SLC25A19, ZBTB17, SHMT1, MRPL36, DMC1,
CEP126, CHCHD3, ZBTB47, FURIN, PHKA1, SLC66A1, MMAB, DACH1, APOBEC3H, MED28, ENO1, FOXD3, SETDB1, DNMT3B, RANBP2, SPTBN4, SPPL2B, KCNJ3, RASAL1, CALB2, LRRC63, RTN4RL2, PDCD5, TMTC2, MORN5,
PTPN6, PTDSS2, FAM169A, WRAP73, STXBP1, ARFIP1, CT62, DHRS1, CTDSP2, LEFTY2, CEP104, POC1B-GALNT4, ODAD2, SPIRE2, SPNS2, HDAC3, CUL4A, ACO1, BCKDHB, KHDRBS2, BCAR1, FOXO1, UAP1, PIKFYVE, SH3RF2,
ZNF684, PABIR2, EIF2B2, PDRG1, B3GALNT1, CCDC28A, NDOR1, LMAN2L, CHST13, HMG20A, TTC3, PIGV, NIPSNAP3A, PGAM5, CAMTA2, ZNF491, CLIP1, GCN1, SPIB, ZNF135, UMODL1, TMEM158, OR10T2, NRDE2, GRAMD4,
TMEM33, ATP5IF1, HOOK2, RNF144B, KLHDC3, CLDND1, ASPHD2, EIF1AD, DMD, ADGRA2, PSMD4, RPA2, COA8, LRFN4, SPINT2, NAMPT, EIF2S1, CIMIP5, RPL28, PTGS2, TAF5L, ZBTB49, SIKE1, SLC16A2, SLC35D1,
PTK6, KIAA0319, CACNG1, CFDP1, BAG1, PRDM8, P2RY13, BDH2, TMEM143, MPHOSPH10, ORC3, ZNF786, GAD2, PRR34, LY75, WDR27, TMX4, SF1, PCDHB3, PPP2R5D, KLK1, ZNF703, SORL1, ALG1, FLAD1,
NR1H2, ATP6V0C, FOXK2, THEM6, MICU3, BID, CA9, ZNF770, PHTF2, OSR2, UHRF1, TRIT1, TAGLN, PPP1R9A, ZNF827, IRF9, AMBRA1, LRRC24, WDR89, PLPP1, ZNF776, TTC8, MCM9, MED15, TDRD10,
EIF6, PYY, ZRSR2, NSMCE2, HS1BP3, FUCA2, NUP205, NBEAL1, NOM1, SLC29A3, ZNF217, TSPAN17, GLB1L, RPS6KA5, SNED1, SLC16A14, IFFO1, CIB3, RUFY3, CREBL2, LRPPRC, ARPC1A, DEPDC7, STK32C, APC,
TBL1X, NTRK1, DND1, CNIH3, MAFK, BCKDK, FAM194C, PRNT, PSMD12, TUBB4B, IFIT1, INKA1, POLR3B, PTPRJ, UGT1A1, ZBTB4, LRRC57, H2AC6, TIRAP, SCARB1, APBB3, PHF23, CAPN2, DPM3, TAF15,
PRTFDC1, KLHDC4, CHCHD5, PARP3, VTA1, AP2M1, GABRP, SPIN2B, CCDC57, GFI1, TMEM220, RPAIN, GLI4, ARL4C, DDX21, PDE12, TNFRSF1A, VPS28, ZSWIM4, EIF2AK2, PSMC3IP, OSBPL8, MYEF2, ZNF285, GHSR,
CHRNB2, INTS2, PARK7, POLR1F, PRNP, VPS45, XPOT, POLQ, AIFM3, TP53INP1, IGLV3-27, MELK, ANKEF1, USP24, GRIN2A, NDUFAF4, SLC4A11, FAM171A1, ZNF846, SET, NDUFA9, BCLAF1, RADX, P2RY1, HLCS,
H2BC13, XAB2, PDZD9, DHRS3, CTXN1, RPL5, SUCLA2, IGLV3-12, CD2, JAM3, MYL12A, TRMT44, HDGFL3, ETV4, CADM2, LRTOMT, UPF3B, STT3A, RIPPLY1, ELL2, FOSB, BAG3, LYSMD4, ELMO3, PDHX,
RFC3, FAM50B, NR2C2, CHRNE, ZNF582, KLHL31, HDAC5, SIRT5, ZPBP2, STK3, S100A6, NTSR1, GPR158, RND2, OXSM, FBXO27, WIF1, TREX1, C7orf25, ZNF354C, SNX18, SERTAD4, GPR132, MARK3, MAGEH1,
FASTKD2, GOLGA2, AVPR2, TBX1, SRPX, ZNF675, CTSZ, LUC7L2, TRABD2A, SAMHD1, SDHA, CCNK, NICN1, ZCCHC9, CYC1, PSMD10, WIPF1, PMEL, ABCA7, HINFP, MLXIP, SLC17A9, IFITM10, EREG, RASGRF1,
AKR1C3, FUNDC1, ZNF346, TMIGD2, ZNF850, SMIM8, SLC7A2, LIG4, NLRP12, TSR1, HNRNPDL, COL27A1, MEIG1, ANO5, PIP4P1, SZRD1, CHCHD6, RPL38, ZFP41, MSMB, NUBP1, UPF3A, VAMP3, CHRDL1, CACNA1G,
NEIL1, RHBDF1, GLYCTK, CYP4F22, ELAPOR1, SLC41A1, GNPTAB, RNF10, SUMO2, TSHB, PXK, GPR156, CEBPB, DPYSL2, H1-5, ACSL3, SCG3, RAP1B, HSPA4, TARS3, SF3B3, AKAP6, ZNF284, SLC8A2, NFIX,
NR1D2, TMED9, FKRP, CD28, KDELR2, XPO6, SDCBP, POLH, RBM26, CRIP1, BST2, FBXO38, ZNF287, PATL1, ZNF274, HTRA1, CREBRF, RIOX1, BORA, ARHGEF38, IL10RA, MARCHF3, TMX1, IMMP2L, ADIRF,
CCDC88C, PIGN, MEI1, ZZZ3, RHBG, CIP2A, KLHL30, UBTD2, DIMT1, ZKSCAN5, C1orf94, TMA7, ADAT3, SAXO1, IFT80, ZNF660, CC2D1A, TMEM87A, WASL, ZBTB40, GNB2, KAT6B, RALGPS2, NRXN2, PLIN1,
LTBR, TBC1D25, CAMK1, C8orf48, ALG5, BMP2, MCC, DNAL4, HSPB2-C11orf52, AMD1, G2E3, DCTN6, CD80, HPN, FOXP4, LRRN1, ARID1A, GLDC, SMAD5, MFAP4, MROH5, PHC1, SERF2, S100A3, DYNLRB1,
TLR3, FUBP3, PIPOX, MAD2L2, ATP5MF-PTCD1, RIGI, NR4A2, ILDR2, SPOUT1, PLD6, WDR59, ELOVL1, ZNRD2, SLC2A10, DHDH, RTRAF, OPRD1, UNC13D, SNX8, ZBTB11, WDR90, ABI3BP, TRIR, DCP1B, ZNF326,
ZNF706, PLAGL1, ZNF836, LMCD1, CXCL8, MLLT11, TLCD5, CHST8, BHLHE40, RAD51, ITGB8, PRSS35, DTL, ZFY, RPS21, RBM45, BOLA1, SALL2, RHOBTB1, CD164L2, NUP133, ARHGAP31, ZDHHC23, ERN1, H6PD,
SYCE2, CPOX, ASAP3, SMIM19, SACK1G, FANCC, MAP1B, ERC2, FZD7, SYF2, POLR2I, NLGN4X, CD274, DLG2, RTKN2, CCR3, FYB2, NEMP1, UFM1, TADA1, SAMTOR, STPG4, GZF1, CDH17, CNTN2,
TFDP2, GAS2, PSMD3, PRKRA, LPP, SAXO5, PIM2, DCTD, C17orf75, SEC24B, XRCC1, ACADVL, PPIB, FGD1, HP1BP3, PAMR1, MINDY2, PHF21B, ABCA1, KIAA0040, NHLRC2, ABLIM3, INKA2, TBC1D2, GABARAP,
SBSN, LRRC7, PAQR9, UEVLD, TMEM203, CDC37L1, PCDHAC1, PLSCR1, SCD5, DYSF, TIMM29, TUBA8, COX7C, RBIS, CSKMT, FPGT, SPSB4, MED12, MAP7, STEAP1B, ACIN1, FOXO6, NHEJ1, TM7SF3, TRIM41,
NKAIN2, PTRH1, ZNF485, HDAC11, ITPKC, OTUD7B, STEEP1, WHAMM, CNOT7, COLEC12, KRT79, GMPR2, RAE1, PPP1R1A, TYROBP, STRN3, ZNF572, CTLA4, IWS1, SIT1, HMX3, NOG, SH2D3A, LAMTOR5, C1orf21,
ZNF449, STX12, SKP1, SH3BP5L, DBF4B, EEF2KMT, ZMYM5, GFUS, MZF1, BNIP3, PDIK1L, PRICKLE3, IRS1, GAS1, COA7, MX2, IGLV2-11, CMTM3, IQCC, TESK2, PLXNB3, MEAF6, RLF, CLRN3, CCNL1,
BET1L, DNAAF10, DYNC1I1, ARFIP2, SLC35G4, TMED2, FCHO2, NLN, PIP4K2A, STAC, CTU2, C1QL1, GPBAR1, GPX2, ITPR1, PIGX, NEK8, FAM167A, ELF4, CA8, DNMBP, SGPP2, HUS1B, AASS, ZDHHC13,
GK2, ZCCHC17, RAB28, GUCA2A, COPG1, FHIT, SUPT4H1, EEPD1, AP5Z1, FHL3, CEP131, LRRC27, GCSH, GPALPP1, RIBC1, BET1, CDKL3, LARP6, C1QTNF2, TSGA10, DHRS12, TULP2, HYDIN, DENND2A, SLPI,
CTU1, CDC25C, PFDN2, ZNF843, KAT14, MLKL, TSTD1, NAA10, FAM216B, AP1G1, ZHX3, NAP1L3, ZNF611, RASIP1, C3AR1, CFLAR, AP5B1, IQSEC1, XPO1, DNAAF9, CCDC83, EXOSC9, LURAP1, RNF125, SERPINB1,
KRT86, GRHL2, FLOT2, PSMD11, TRGV5, FGF21, BPNT1, PPWD1, RAP1GAP2, PXT1, ANKRD50, ZNF189, CDC26, C1GALT1C1, NUDT9, OSBPL3, MSL1, IFRD1, TMEM156, FGF5, GPAT3, CCDC102B, FTSJ1, NTPCR, FGFR4
